Escherichia coli ATCC 8739: curated Gene Ontology annotations
Source: UniProt-GOA
Evidence codes: ISS sequence or structural similarity

cytoplasm (cellular component, GO:0005737)
- frmA (S-(hydroxymethyl)glutathione dehydrogenase): located in, ISS
- frmR (Transcriptional repressor FrmR): located in, ISS

plasma membrane (cellular component, GO:0005886)
- lsrA (Autoinducer 2 import ATP-binding protein LsrA): located in, ISS

S-(hydroxymethyl)glutathione dehydrogenase (NAD+) activity (molecular function, GO:0106322)
- frmA: enables, ISS

S-(hydroxymethyl)glutathione dehydrogenase (NADP+) activity (molecular function, GO:0106321)
- frmA: enables, ISS

S-nitrosoglutathione reductase (NADH) activity (molecular function, GO:0080007)
- frmA: enables, ISS

alcohol dehydrogenase (NAD+) activity (molecular function, GO:0004022)
- frmA: enables, ISS

alpha,alpha-trehalose-phosphate synthase (UDP-forming) activity (molecular function, GO:0003825)
- otsA (Trehalose-6-phosphate synthase): enables, ISS

glycerol kinase activity (molecular function, GO:0004370)
- glpK (Glycerol kinase): enables, ISS

magnesium ion binding (molecular function, GO:0000287)
- cof (HMP-PP phosphatase): enables, ISS

phosphatase activity (molecular function, GO:0016791)
- cof: enables, ISS

protein homodimerization activity (molecular function, GO:0042803)
- hemF (Oxygen-dependent coproporphyrinogen-III oxidase): enables, ISS

ribonucleoside triphosphate phosphatase activity (molecular function, GO:0017111)
- yjjX (Inosine/xanthosine triphosphatase): enables, ISS

glycerol metabolic process (biological process, GO:0006071)
- glpK: involved in, ISS
